MP:0011091 prenatal lethality, complete penetrance
Mus musculus, Enrichr library MGI Mammalian Phenotype 2017

Set type: genes associated with a phenotype

Genes (272):
Actb Adm Ago2 Aip Akap13 Alx4 Apc Apob Arfrp1 Atad5 Atp2a2 Atp2b1 Atp6ap1 Atp7a Becn1 Bmp2 Bmp4 Bmp5 Brca1 Brca2 Capn2 Casp8 Ccbe1 Ccdc86 Ccm2
Cdh1 Cdh2 Cenpa Cfl1 Chm Col1a1 Col3a1 Col4a1 Commd1 Cops3 Cops8 Cradd Ctnnb1 Cul3 Cxcl12 Cyfip1 Cyp26a1 Cyp51 Dbh Dbr1 Ddah1 Dhx9 Dlc1 Dmxl2 Dnm1l
Dnmt3b Dnmt3l Dock1 Dot1l Ebp Ect2 Ednrb Egfr Egln1 Ehmt2 Ei24 Elovl4 Eng Enpp2 Epas1 Epb41l5 Erbb3 Esrrb Etv6 Ext1 Ezh2 F3 Fancl Fasn Fbxw7
Fen1 Fgf10 Fgf16 Fgfr1 Fgfr3 Flcn Flna Flt4 Fn1 Fosl1 Foxd3 Frs2 Fth1 Fzd5 Gabpa Gars1 Gjb2 Gli2 Gnas Gnb1l Gpi1 Grip1 Hba-x Hbb Ppox
Hdac1 Herc2 Hhat Hhex Hif1a Hlx Hmbs Hmox1 Hnrnpc Hoxa13 Hyou1 Ift172 Igf2r Ikbkb Ikbkg Itsn1 Jak2 Kat6b Kcnn2 Kdm1a Kit Kitl Klf2 Kras Lats2
Lhx3 Lig4 Lmo4 Lmx1a Ly6a Map2k4 Map3k7 Mapk1 Mapk14 Mbtps1 Mcm2 Mcm3 Mcm4 Mcm6 Mcm7 Mdh1 Mdm2 Mdm4 Mesp1 Met Mgrn1 Mtor Mycn Myh9 Napa
Nbn Ncam1 Ncor2 Nedd4 Nell1 Nf1 Nfat5 Nlk Nmnat1 Nodal Myc Nop2 Nphp3 Nr5a2 Nsdhl Oca2 Otx2 Oxsr1 Pax6 Pdgfra Pdia3 Pdpk1 Pex14 Piga Pik3c2a
Pkm Plec Plpp3 Plxnb2 Pmm2 Polr2a Pop4 Pot1a Pou5f1 Ppard Pparg Ppp1r3c Ppp4c Prdm1 Prdm6 Prickle1 Pkd1 Procr Psen1 Psmc1 Ptk2 Rad50 Ramp2 Ranbp2 Rbm39
Rbpj Rere Resp18 Rpl24 Rpl38 Rps20 Rspo3 Sall1 Sall4 Sav1 Scn5a Senp1 Senp2 Senp6 Shb Slc19a1 Slc25a26 Slc2a3 Slc40a1 Slc6a9 Smad4 Smarcb1 Smarce1 Smn1 Sos1
Sox4 Speg Spen Spi1 Sptlc1 Sptlc2 Srebf2 Ssbp3 Supv3l1 Suz12 Syvn1 T Tacc3 Tardbp Tbk1 Tenm4 Tfb1m Th Thra THUMPD3-AS1 Tial1 Tmem100 Tmem107 Tmem14c TP63
Tra2b Traf2 Trnau1ap Trpm7 Tsc2 Tsix Ttn Tubb2b Tyr Tyrp1 Uchl5 Ugdh Uxs1 Vangl2 Wapl Wasf2 Wasl Wnt1 Wnt3 Xist Zfhx3 Zic3
